Gene set: BICR22
Species: Homo sapiens
Database: Harmonizome dataset COSMIC Cell Line Gene CNV Profiles
Description: cell line derived from upper aerodigestive tract (Cancer Cell Line Encyclopedia)
Set type: cell line
Association: gene-cell line associations by copy number variation of gene across cell lines
Measurement: copy number variation by microarray

High copy number (247):
FRYL, SLC10A4, ATP10D, COMMD8, NIPAL1, TEC, NFXL1, CNGA1, ZAR1, TXK, MAPRE2, RNF125, WBP11P1, TPGS2, RNF138, MEP1B, KLHL14, DTNA, ZNF24, ZSCAN30, MIR187, LOC100507537, SLC25A52, ZNF396, AGTR1,
MME, INO80C, CP, CPA3, HLTF, ZNF271P, ZNF397, ARHGEF26, TRAPPC8, DHX36, MIR3975, CPB1, TM4SF1, TM4SF18, HPS3, GYG1, HLTF-AS1, GALNT1, SLC39A6, MOCOS, ELP2, C18ORF21, GPR149, TM4SF4, LINC02877,
ARHGEF26-AS1, RPRD1A, LOC646903, WWTR1, ANKUB1, RAP2B, WWTR1-AS1, RNF13, PLCH1, PFN2, MISO1, COMMD2, KCNAB1-AS2, GPR87, CLRN1, GMPS, P2RY1, GPR171, P2RY13, CLRN1-AS1, P2RY12, MED12L, P2RY14, SERP1, SIAH2,
IGSF10, MIR5186, SLC33A1, RARRES1, SELENOT, TSC22D2, EIF2A, LINC00886, TMEM14EP, LOC101243545, MLF1, MIR3919, SPTSSB, GFM1, LXN, KCNAB1-AS1, AADACL2, SSR3, PA2G4P4, TIPARP-AS1, TIPARP, KCNAB1, MAP6D1, TRIM59, OTOL1,
NMD3, CCNL1, C3orf80, MBNL1-AS1, IFT80, MBNL1, SHOX2, LINC00881, RSRC1, SCHIP1, B3GALNT1, LINC00880, MIR15B, SUCNR1, PARL, PTX3, LEKR1, SMC4, MIR16-2, IL12A, YEATS2, ARL14, VEPH1, PPM1L, KPNA4,
KLHL24, SCARNA7, SLC66A1LP, KLHL6, SNHG33, NCEH1, B3GNT5, LAMP3, MCCC1, GHSR, MCF2L2, ECT2, TNFSF10, RPL22L1, ATP11B, SPATA16, EIF5A2, DCUN1D1, NDUFB5, KRTAP5-9, KRTAP5-7, ACTL6A, NLGN1, KRTAP5-11, MRPL47,
USP13, SLC7A14, CLDN11, KRTAP5-8, SEC62, PEX5L, KCNMB3, GNB4, MFN1, KRTAP5-10, PRKCI, MIR569, TNIK, SKIL, GPR160, SLC2A2, NADSYN1, LOC100128164, ZNF639, DHCR7, FLJ46066, TTC14, SAMD7, FLJ42102, ZMAT3,
LINC00578, DNAJC19, FXR1, PHC3, CCDC39, LRRIQ4, PIK3CA, LRRC31, KCNMB2, LRRC34, TERC, ACTRT3, MYNN, SHANK2-AS3, MIR3664, MIR548K, FADD, MYEOV, PPFIA1, CTTN, FGF3, ANO1, FGF4, FGF19, CCND1,
LTO1, SLAIN2, CORIN, ASXL3, KIAA1328, GAREM1, CELF4, MIR4318, FHOD3, TTR, DSG2, CCDC178, B4GALT6, NOL4, LOC100652770, DSG4, DSG1, DSG3, DSC1, IQCJ, MFSD1, MIR548H2, AADAC, IQCJ-SCHIP1, PLD1,
TMEM212, FNDC3B, NAALADL2-AS3, MIR4789, NAALADL2, SI, SLITRK3, SERPINI2, BCHE, TBL1XR1, ZBBX, GOLIM4, WDR49, SERPINI1, SOX2, SOX2-OT, PDCD10, MIR551B, EGFEM1P, MECOM, SHANK2-AS1, SHANK2

Low copy number (23):
- LRRC37A4P (leucine rich repeat containing 37 member A4, pseudogene)
- IKBKB (inhibitor of nuclear factor kappa B kinase subunit beta)
- FAM66E (family with sequence similarity 66 member E)
- USP17L8 (ubiquitin specific peptidase 17 like family member 8)
- USP17L3 (ubiquitin specific peptidase 17 like family member 3)
- SPIN4 (spindlin family member 4)
- DEFB109B (defensin beta 109B)
- LRRC37A3 (leucine rich repeat containing 37 member A3)
- ARL17A (ARF like GTPase 17A)
- OR51A4 (olfactory receptor family 51 subfamily A member 4)
- DEFB4A (defensin beta 4A)
- FAM90A7 (family with sequence similarity 90 member A7)
- FAM90A10 (family with sequence similarity 90 member A10)
- SPAG11A (sperm associated antigen 11A)
- DEFB107B (defensin beta 107B)
- DEFB107A (defensin beta 107A)
- DEFB105A (defensin beta 105A)
- ZNF705B (zinc finger protein 705B)
- SPAG11B (sperm associated antigen 11B)
- DEFB106A (defensin beta 106A)
- DEFB104B (defensin beta 104B)
- DEFB4B (defensin beta 4B)
- DEFB103A (defensin beta 103A)
